Organism: Homo sapiens
Source: ChEA3 tissue library, cervix
Content: genes co-expressed with the factor in samples of this tissue

Co-expressed genes (300):
SART1, DNAJC11, TMEM39B, SRRT, MON1A, UBTF, CATSPER3, HIRA, SF3A1, HMGN5, PRPF6, NUDC, TOP1MT, CLASRP, ZNF212, KRI1, KHSRP, SF3B2, RRS1, TAF4, FTH1P7, RP9P, ITPA, UBAP2L, RANBP3,
TRIM62, PHF23, RP1-13D10.2, UCK1, CLPTM1, UBP1, DDX23, GET3, METTL13, ACTA1, ASCC2, NUCLEOLIN, PQBP1, PRCC, POLDIP3, TEX264, SGTA, ARMC6, NUP62, PELP1, UBAC1, MEN1, HNRNPF, HNRNPAB, TMEM222,
BLOC1S4, URM1, CCDC12, NOC2L, U2AF2, EIF5B, GPATCH8, RP11-39C10.1, PES1, SUPT5H, UQCRFS1P1, PTBP1, RNF25, PPP5C, RBM10, SURF2, REXO4, SURF6, STIP1, TREX2, AC145212.2, EDF1, SLC35C1, PEX14, AP3D1,
POLR2A, CDIP1, GLCCI1, PRPF19, CHID1, AHRR, FOXD4L1, GMDS, MRPL43, SEPHS1, GPATCH4, CUL1, TOMM34, DDRGK1, VPS72, PRKCSH, SF3B4, GAPDHP40, TRIM28, RPL8, GRINA, IMP4, NHLH1, BASP1, LRIT3,
RPIA, CHERP, DAZAP1, CCNJL, CSTF2, SLC7A6OS, SMARCD1, TMEM109, HNRNPM, RP11-372E1.1, GTSE1, ZNF777, EIF3J, CNOT3, HAUS7, TATDN2, BYSL, ABCF2, CCDC137, NOC4L, NSUN5, ABCF1, AIMP2, RPUSD2, LYG1,
SRM, RP11-2C24.9, SAFB2, LIN37, RPL37P23, FUS, GTPBP6, AURKAIP1, DOHH, SF1, BANF1, ARHGAP17, UBQLN4, KMT5A, PROSER1, VPS16, CCNP, SMARCB1, SDF4, MAMLD1, RPP25L, EIF5A, SSNA1, RP11-183G22.1, FOXD4,
CDC25B, DDX49, AC007969.5, CHLSN, RNF103-CHMP3, PPME1, FDX2, TSR2, KRT8P45, TUBB, ATP5MF-PTCD1, TCOF1, PLK1, RHBDD2, GAPDHP1, C1QTNF12, FGB, TBPL2, FKBP2, ZNF384, TFG, RCE1, NSDHL, TMED1, USF2,
PCGF2, CTDP1, KCNE5, DNAAF5, PPAN, SIX2, FGG, PPP1R8, TSFM, WBP11, CHRNE, GPER1, C16orf86, AC007365.4, RBM42, ZHX1-C8orf76, ZWINT, LDHAP3, LDHAP7, RPS10-NUDT3, TAF6, NPRL3, HNRNPUL1, RPSAP54, RP11-983G14.3,
NELFB, PTDSS2, SETD1A, TAB1, SLC25A6, ERCC2, CDK16, CHAF1A, NPM1P12, SNRNP70, GSK3A, DYNLT2B, RPL7AP58, RP11-133N21.7, LRRC47, PABPN1, C6orf136, NELFCD, PSMC3, SMARCA4, RPL8P2, UTP14A, RNF44, TEAD4, DCTPP1,
GABRA1, DDX39A, ATP5MC1P4, UBE2SP1, RPL19P20, PSMD8, INO80E, ASS1P12, CCT3, HSPD1P5, PRG4, DACT2, EIF3B, RTF1, CCDC86, HNRNPA0, SLC67A1-AS, RING1, GARIN1A, POLR2E, NT5DC2, THAP4, MBD6, MRPL40P1, CAPZB,
RPSAP53, MLF2, PPP4C, DNMT1, TMEM214, ZNF428, RP11-424C20.2, FRG2B, NCLN, PHETA2, POMGNT2, RP11-311P8.2, KRT8P36, PPIAP31, CTD-2054N24.1, VAV2, KHDRBS1, UCP3, RPS8P10, RNF10, RPL13P2, PNKD, CHCHD6, RBP4, AL023875.1,
YTHDF1, IDH3B, NONO, GMEB2, ARRB2, PKMP1, AIFM2, NRF1, LAMTOR1, CCT5P2, RPL7AP8, RP11-321N4.5, RPL4P1, CCDC124, PRKAR1B, DCTN1, DDX54, MTG2, DOLPP1, NMT1, P2RY11, RPSAP63, CXXC1, BCL9, TACC3

Transcription factor: SAFB (scaffold attachment factor B)
